Organism: Homo sapiens
Source: ChEA3 tissue library, fibroblast
Content: genes co-expressed with the factor in samples of this tissue

Co-expressed genes (300):
ABC8-43014700C16.1 RP1-196A12.1 IL17C NIFKP9 FAM204BP NDUFB4P8 AC074338.4 CTC-412M14.5 RP11-616K22.1 HMGB1P24 HELQ RP11-629O1.4 RP11-252I14.2 ZNF322P1 CNNM1 MED13P1 RP11-420K14.6 RP11-525G12.1 BRI3BPP1 RP11-369K16.1 MT1DP RPL5P4 OR7E24 ZNF407 LINC01556
GFM1 CDK15 GTF2IP23 RP11-689J19.1 RP11-401L13.4 TTC21A SP140L ZNF335 AC007394.3 OR7E35P RP11-681H10.1 SYCP2 IGIP TAF1A CTD-2370N5.3 PGGT1B LAMTOR5P1 RP1-37M3.8 ZNF410 MEMO1P3 SPATA1 AGAP4 MST1R TBC1D24 RPL36AP13
CTC-471F3.5 RP11-404P21.9 DIPK2A AGAP7P SLC39A10 OVCH1 SEPTIN7P5 RP11-756A22.7 ERGIC2 MCOLN3 UPRT AGAP10P OSBPL11 GNRH1 MOCS2 ZNF251 YIPF5 SEC24D CTC-340A15.1 RPL7P55 PAIP1P1 RPL23AP50 PAK1IP1 ZBTB48 YTHDC2
RPP14 PCID2 FAM216A ANP32BP3 ZDHHC13 TCL1B RP11-111F5.5 ZNF446 CCDC39 RP11-474D14.2 TMEM138 TERF2 DEMA1 TFF2 ANKRD36 MSTO1 RP11-428G5.1 ZNF35 LRRIQ3 CTD-2224J9.4 RP11-548K12.6 RP11-467J12.4 MTND5P20 PMS2P4 OR7E38P
RPL7L1P10 RP11-375N9.2 HSPE1P3 RP11-848G14.2 CYCSP2 MBLAC2 PIP5K1P2 RP11-479O9.3 HPSE2 RP11-476C8.2 AC007237.2 SCUBE3 BNIP3P5 MYRIP RP11-436M15.1 FAM199X MARCHF6 TMEM208 RP11-778D9.9 AC064836.3 STEAP1 TPBG RP11-686D22.7 NSUN4 PAX3
AC006355.3 PARP2 ZNF786 RNF34 SEC24B OR6A2 CENPC RP4-682C21.2 CHMP6 NUFIP1 PGAM1P7 APOC1P1 FCGR2B RP11-810O3.2 CYRIB RP11-114G11.3 VCF1 OPN1SW ITIH1 TINAG APOOP5 GLT8D1 COL6A4P1 EIF4A1P11 SRRD
FAM50B SNRPGP15 RP1-128M12.3 DDX41 CEP97 TIMM23B TEX21P RPSAP38 MTND2P16 AP004290.1 SHOC1 CTD-2007H13.1 RP11-1305N21.3 AC114776.1 BKGD TPRX1 AC129778.2 DELE1 EIF4E2P1 RP5-867C24.1 NDUFS5P5 HMGB1P21 TBX18 THEM4 RP11-136H13.2
ATF2 RP6-22P16.1 RP11-368J21.3 LYRM4 SEC11C IGHVII-30-43 LRRFIP2 RP13-580B18.1 PLA2G4E RP11-269G24.8 ERV3-1 RP3-378P9.2 VPS35 MED23 ZNF511 CTD-2248H3.1 NR1H2 CTD-2547L16.3 SIVA1 SRSF10 TNK1 OR1J1 CH17-13I23.3 RP11-52B19.1 CDK8
DNAAF9 ETV2 IQCF3 RP11-585F1.6 YIPF1 ZNF79 SRSF11 GYPA ANKRD54 DNAAF2 ITPA HDAC9 AC008759.1 RBM18 ATP5MC1 VPS35L SDHB RP11-331F4.4 CCDC82 RP11-730B22.1 SNRPGP19 RP1-128O3.6 NPIPB8 KCNC2 RP11-248C1.4
TP53BP1 UBA6 KRABD4 RFPL4AP5 ERI3 IGLV1-41 RDH5 PDS5B ENO1P3 ARHGDIG KCNV2 ERCC1 MANEA RP11-972P1.8 ANKRD36C AGAP12P RP11-357G3.1 C8orf44 RIPOR2 NAA20 PPP4R1L LRRC10 PDF IGSF11 KLRG1
BZW2 ATP5MC1P8 OR52H2P ANKRD20A18P YWHAEP7 LRRC27 CLPX ZSCAN29 GLT8D2 PHAX ACYP1 RP11-476B13.2 B3GNTL1P1 RP4-614C10.1 FGD5P1 BAG3 CDC40 SLC30A7 EIPR1 IARS2 IFNGR2 PPP1R26 AC004824.1 AC004824.2 AC131263.1
CTD-2566J3.2 RP11-474L23.3 DIRAS2 AC138623.1 RP11-380G5.3 CRIPAK VPS37A SLC1A2 SNUPN RECQL TBC1D30 ANKRD22 TRA2A TRIB2 TFPI ZNF415 IQCB2P PDIA3P2 SGCB FRG1BP AL356585.1 AL356585.2 ST20 TAPBP SYTL2

Transcription factor: ZNF34 (zinc finger protein 34)
